Lysiphlebus testaceipes: curated Gene Ontology annotations
Source: UniProt-GOA
Evidence codes: ISS sequence or structural similarity

zinc ion binding (molecular function, GO:0008270)
- RpS29 (Small ribosomal subunit protein uS14): enables, ISS

cytoplasmic translation (biological process, GO:0002181)
- RpS29: involved in, ISS

cytoplasm (cellular component, GO:0005737)
- RpS29: located in, ISS
- RpL5 (Large ribosomal subunit protein uL18): located in, ISS

cytosolic small ribosomal subunit (cellular component, GO:0022627)
- RpS29: part of, ISS

nucleus (cellular component, GO:0005634)
- RpL5: located in, ISS

ribosome (cellular component, GO:0005840)
- RpS29: part of, ISS

rough endoplasmic reticulum (cellular component, GO:0005791)
- RpS29: located in, ISS
